Organism: Rattus norvegicus
Source: Gene Ontology annotations
Aspect: biological process
Evidence codes: IDA direct assay; IEA electronic annotation; IEP expression pattern; ISO sequence orthology

Genes annotated directly (5):
- Eomes (eomesodermin): involved in, IEA
- Csf1r (colony stimulating factor 1 receptor): involved in, ISO
- Ascl1 (achaete-scute family bHLH transcription factor 1): involved in, IDA PMID:17936272
- Tbr1 (T-box brain transcription factor 1): involved in, IEA
- Phlda1 (pleckstrin homology-like domain, family A, member 1): involved in, IEP PMID:10428057

Genes annotated directly: acts upstream of or within, ISO (9):
- Lhx5 (LIM homeobox 5)
- Nkx2-1 (NK2 homeobox 1)
- Dlx1 (distal-less homeobox 1)
- Sox1 (SRY-box transcription factor 1)
- Lhx8 (LIM homeobox 8)
- Otp (orthopedia homeobox)
- Sox2 (SRY-box transcription factor 2)
- Dlx2 (distal-less homeobox 2)
- Pou3f4 (POU class 3 homeobox 4)

Further genes annotated to more specific terms (65):
- Adat3 (adenosine deaminase, tRNA-specific 3)
- Arx (aristaless related homeobox)
- Atg7 (autophagy related 7)
- Atp7a (ATPase copper transporting alpha)
- Bcl11b (BCL11 transcription factor B)
- Bloc1s2 (biogenesis of lysosomal organelles complex-1, subunit 2)
- Bmp2 (bone morphogenetic protein 2)
- C11h21orf91 (similar to human chromosome 21 open reading frame 91)
- Caps2 (calcyphosine 2)
- Celf1 (CUGBP, Elav-like family member 1)
- Chd5 (chromodomain helicase DNA binding protein 5)
- Cntn2 (contactin 2)
- Dclk2 (doublecortin-like kinase 2)
- Dcx (doublecortin)
- Disc1 (DISC1 scaffold protein)
- Drd1 (dopamine receptor D1)
- Drd2 (dopamine receptor D2)
- Elavl4 (ELAV like RNA binding protein 4)
- Emx1 (empty spiracles homeobox 1)
- Fezf2 (Fez family zinc finger 2)
- Fgf2 (fibroblast growth factor 2)
- Fgf8 (fibroblast growth factor 8)
- Fgfr2 (fibroblast growth factor receptor 2)
- Foxg1 (forkhead box G1)
- Gata2 (GATA binding protein 2)
- Gbx2 (gastrulation brain homeobox 2)
- Gdpd5 (glycerophosphodiester phosphodiesterase domain containing 5)
- Gnaq (G protein subunit alpha q)
- Hprt1 (hypoxanthine phosphoribosyltransferase 1)
- Id4 (inhibitor of DNA binding 4)
- Inhba (inhibin subunit beta A)
- Kcnq2 (potassium voltage-gated channel subfamily Q member 2)
- Lhx6 (LIM homeobox 6)
- Lypd6 (Ly6/Plaur domain containing 6)
- Ndnf (neuron-derived neurotrophic factor)
- Nhlh2 (nescient helix loop helix 2)
- Nr2e1 (nuclear receptor subfamily 2, group E, member 1)
- Nrp1 (neuropilin 1)
- Nrp2 (neuropilin 2)
- Ogdh (oxoglutarate dehydrogenase)
- Ophn1 (oligophrenin 1)
- Pafah1b1 (platelet-activating factor acetylhydrolase 1b, regulatory subunit 1)
- Pax6 (paired box 6)
- Pex5 (peroxisomal biogenesis factor 5)
- Plxna1 (plexin A1)
- Plxna3 (plexin A3)
- Psen1 (presenilin 1)
- Rac1 (Rac family small GTPase 1)
- Rac3 (Rac family small GTPase 3)
- Rapgef2 (Rap guanine nucleotide exchange factor 2)
- Scyl2 (SCY1 like pseudokinase 2)
- Sema3a (semaphorin 3A)
- Sema3e (semaphorin 3E)
- Shank3 (SH3 and multiple ankyrin repeat domains 3)
- Sin3a (SIN3 transcription regulator family member A)
- Slc4a10 (solute carrier family 4 member 10)
- Tfap2a (transcription factor AP-2 alpha)
- Tfap2c (transcription factor AP-2 gamma)
- Tox (thymocyte selection-associated high mobility group box)
- Ubb (ubiquitin B)
- Uqcrq (ubiquinol-cytochrome c reductase, complex III subunit VII)
- Wnt4 (Wnt family member 4)
- Zfp335 (zinc finger protein 335)
- Zmiz1 (zinc finger, MIZ-type containing 1)
- Zswim6 (zinc finger, SWIM-type containing 6)

GO term: forebrain neuron differentiation
The process in which a relatively unspecialized cell acquires specialized features of a neuron that will reside in the forebrain.
Identifier: GO:0021879
Parent terms: is a central nervous system neuron differentiation; part of forebrain generation of neurons
Child terms with annotated genes: striatal medium spiny neuron differentiation (4); forebrain neuron fate commitment (9); forebrain neuron development (37); cerebral cortex neuron differentiation (33); thyroid-stimulating hormone-secreting cell differentiation (4)
